PCNA
Homo sapiens, Harmonizome dataset NURSA Protein-Protein Interactions

proliferating cell nuclear antigen. The protein encoded by this gene is found in the nucleus and is a cofactor of DNA polymerase delta. The encoded protein acts as a homotrimer and helps increase the processivity of leading strand synthesis during DNA replication. In response to DNA damage, this protein is ubiquitinated and is involved in the RAD6-dependent DNA repair pathway. Two transcript variants encoding the same protein have been found for this gene. Pseudogenes of this gene have been described on chromosome 4 and on the X chromosome. [provided by RefSeq, Jul 2008] (NCBI Entrez Gene Database, 5111)

Link: http://www.ncbi.nlm.nih.gov/gene/5111
Set type: interacting protein
Association: protein-protein associations by co-occurrence of proteins in complexes recovered using IP-MS
Measurement: protein complex by immuno-precipitation followed by mass spectrometry

Genes (2):
CREBBP SYNE2
